Potassium Ion Transport (GO:0006813)
Homo sapiens, Enrichr library GO Biological Process 2026

Set type: genes annotated to a Gene Ontology biological process
Resource: http://www.geneontology.org/

Genes (139):
KCNE2 SLC12A2 KCNMB1 KCNF1 SLC9C2 KCNV2 KCNQ4 KCNS3 KCNN2 SLC24A3 ATP1A1 KCNJ2 ATP1A2 KCNMA1 ATP1B3 KCNG4 SLC9A8 KCNG2 SLC1A3 KCNU1 KCNB1 KCNJ4 LRRC52 SLC12A8 KCNQ3
KCNA1 SLC12A9 KCNK16 KCNIP2 KCNA2 SLC9A6 PKD2L1 SLC12A5 SLC9A9 SLC17A7 SLC12A1 KCNA6 NALCN KCNK4 KCNH1 HCN4 HCN3 KCNQ5 KCNK1 KCNC2 KCNJ10 KCNA10 LRRC38 SLC12A7 KCNQ2
LRRC26 KCNK13 KCNH2 TMEM38A SLC9A4 HCN2 KCNJ3 AQP1 KCNH6 LRRC55 HPN KCNG3 CHP1 KCNK17 SLC24A2 KCNV1 KCNA4 SLC9A3 KCNJ5 ABCB8 KCNN4 KCNT1 KCNA3 KCNH4 KCNC3
KCNMB3 KCNK18 KCNH5 KCNH3 KCNJ15 SLC9C1 KCNK2 SLC24A1 KCNK10 KCNK12 CNGA2 KCNK6 KCNJ6 SLC12A4 KCNK3 KCNG1 SLC9A1 KCNJ11 KCNB2 KCNA7 KCNT2 KCND1 KCNJ8 SLC9A7 ABCC9
KCNN3 KCNH8 KCNE1 SLC9A2 HCN1 TMEM43 KCNK7 CNGB1 KCNK5 KCNAB1 TMEM175 SLC12A6 KCNC4 KCNA5 KCNAB3 KCNK15 KCND2 KCNH7 CCDC51 SLC12A3 KCNJ13 KCNC1 KCNMB4 KCND3 KCNJ12
ABCC8 KCNS2 KCNK9 SLC9A5 TMEM38B KCNQ1 KCNS1 CNGA4 KCNJ16 PKD2 ATP1A4 KCNN1 SLC24A4 KCNMB2
